# Hypotrichosis

Organism: Homo sapiens
Source: Harmonizome dataset DISEASES Curated Gene-Disease Association Evidence Scores 2025
Set type: disease
Association: gene-disease associations by integrating evidence from manual literature curation
Measurement: association by literature curation

A hair disease that is characterized by sparse hair on the scalp resulting from abnormal hair follicle development and has_material_basis in mutations in proteins involved in hair growth, division or proliferation of cells within hair follicles. (Human Disease Ontology, DOID_4535)

Genes (45):
AR, KRT85, ST14, CDH3, LIPH, SPINK5, EPS8L3, C3orf52, SOX18, KRT25, GJA1, SNRPE, APCS, HR, RPL21, ZPR1, RECQL4, SASH1, CDSN, SMARCA2, DSG1, DSG4, ARHGAP36, CRIPT, DSC3,
ANTXR1, RBM28, DPH2, DPH1, ANAPC1, POC1A, WNT10A, ODC1, PHF6, DNA2, KRT71, KRT74, SMARCB1, APCDD1, DCAF17, AHSG, LPAR6, LSS, EDNRA, FOXN1
